microRNA set: Auh
Species: Mus musculus
Database: miEAA, miRTarBase mature

microRNAs (1):
- mmu-miR-301b-3p
